Disease: platelet-type bleeding disorder 18
Species: Saccharomyces cerevisiae S288C
Database: Alliance of Genome Resources disease annotations
Description: A blood platelet disease characterized by autosomal recessive inheritance of mucocutaneous bleeding, prolonged and severe epistaxis, hematomas and bleeding after tooth extraction that has material basis in homozygous mutation in the RASGRP2 gene on chromosome 11q13.
Identifier: DOID:0111051
Synonyms: BDPLT18; bleeding disorder due to calcium- and DAG-regulated guanine exchange factor-1 deficiency; bleeding disorder due to CalDAG-GEFI deficiency; RASGRP2-related condition
Parent terms: is a autosomal recessive disease; is a blood platelet disease; is a Inherited Blood Coagulation Disease; is a Hemorrhage
Evidence codes: IEA electronic annotation

Associated genes (1):
- LTE1 (mitotic regulator LTE1): implicated via orthology, IEA based on RASGRP2 (Hsa)
